# miR-384-3p

Organism: Mus musculus
Source: TargetScan Mouse
Method: predicted from conserved seed matches in 3' UTRs; 8mer sites are usually the strongest, then 7mer-m8 and 7mer-A1

Predicted targets whose best site is 7mer-1a (96):
Mars2 Ccdc85b Slc25a3 Bmx Cep15 Anp32e Crem Nhlh2 Prr12 Rbm26 Tmem126a Lnx2 Sell Arhgef6 Zfand5 Med15 Zfand3 Baz1a Rhob Acvr1b Pomc Slc8a1 Cd28 Atrn Hadhb
Epn2 Thsd4 Slc41a2 Rasgef1b Fxr1 Esrp2 Pcsk9 Tent5c Gid8 Cecr2 Inpp5f Setd7 Dars1 Sinhcaf Traf3 Cbx5 Yipf5 Bmp10 Btg1 Colec12 Atf7ip Gadl1 Popdc3 Ago2 Rnf11
Rnf34 Otud7a Actn1 Gm10295 Myo1c Acsl3 Slc9a3 Iqgap1 Slc7a11 Sp4 Sav1 Hoxb2 Ndufaf7 Atg7 Myom1 Rab8b Fam78b Usp30 Fam222b Dgkg Rfx7 Arrdc3 Kctd1 Rab22a Sec62
Ccnyl1 Snx25 Tsc22d2 Bag4 Lnpk Pcgf2 Hlf Trip12 Rere Atp6v1d Naa15 Luzp1 Cttnbp2nl Cd93 Senp1 Usp15 Crb2 Arhgef2 Myoz1 Pkib Bfar

Predicted targets whose best site is 7mer-m8 (65):
Aak1 Abcg1 Acvr1 Adarb1 Arfip2 Arhgap32 Bend3 Calcr Ccne2 Cdc14b Cdc42ep4 Cipc Clcn5 Clock Cpd Creb1 Fancf Fbxo11 Fndc3b Fzd5 Gdnf Gfra2 Gnai2 Gpr149 Hao1
Hapstr1 Hnrnpa1 Hpse2 Igsf10 Immt Kidins220 Mfap3l Mob1b Nav2 Nhsl1 Nol7 Phex Phf24 Piwil2 Prdm4 Prss12 Pura Rims4 Rnf166 Rnf214 Saysd1 Scaf8 Scai Secisbp2l Slc35f1
Slc39a14 Spc25 St13 Syt7 Tbl2 Thbd Trim2 Tsc1 Ubap1 Ube2e3 Ubl7 Wee1 Yy1 Zfp612 Zfp664

Predicted targets whose best site is 8mer (131):
1700067K01Rik Aagab Acaca Ago3 Alg5 Aqp4 Arf2 Ark2n Asap2 Ascc3 Auh Ccdc198 Ccdc39 Ccnt1 Cdk6 Cdr2 Cdyl2 Cenpq Cep57l1 Chmp5 Chst2 Cnnm2 Col10a1 Cpm Csad
Csnk2a1 Ctdspl2 Daglb Dck Ddah1 Ddi2 Dnajc5 Dynll2 Ednra Emb Enah Epc2 Erbin Erich5 Esyt2 Fam135b Fbxo45 Foxf1 Foxn3 Ggct Gm9925 Gpm6b Gskip Gtf2b Havcr1
Hdgf Hk2 Hoxa13 Hs3st3b1 Ifi204 Igsf11 Il1rapl1 Kcnq5 Knl1 Kpna4 Lamtor3 Lcor Limd2 Lrrc4c Lypd1 Lypd6 Macir Marchf6 Mdm4 Meioc Meis1 Memo1 Metap2 Mospd1 Msh6
Mtcl1 Mtdh Musk Mycl Nhej1 Nlk Nup210 Otub2 Picalm Pirt Plscr2 Pou3f3 Prepl Prkacb Ptbp2 Ptchd4 Ptn Rbis Rem2 Retreg1 Rfxap Rorb Rrp8 Rsc1a1 Sec16a
Septin3 Sh3bgrl2 Shc3 Six4 Skp1 Slc1a2 Slc4a1 Slc4a8 Slc6a14 Smg1 Smyd3 Srgap3 Strn3 Stxbp5l Syngap1 Syt14 Sytl2 Tenm1 Tfec Timd2 Tnfaip3 Tnrc6c Tpk1 Trpm6 Ufl1
Unc45b Unc5c Vps26a Ythdf2 Zfp719 Zswim6
